Organism: Mus musculus
Source: Rat Genome Database disease ontology annotations
Evidence codes: EXP inferred from experiment; IEP expression pattern; ISO sequence orthology

Genes annotated directly (61):
- Nr3c1 (nuclear receptor subfamily 3, group C, member 1): ISO PMID:28086911; ISO PMID:31417344; ISO PMID:32497709; 1 more | sexual dimorphism, ISO PMID:15940294; ISO PMID:26180184; ISO PMID:29251811; 4 more | treatment, ISO PMID:25442671
- Tnf (tumor necrosis factor): ISO PMID:29089335
- Mat2a (methionine adenosyltransferase 2A): sexual dimorphism, ISO PMID:26180184
- Bdnf (brain derived neurotrophic factor): IEP PMID:24334784; ISO PMID:18262500; ISO PMID:32497709; 1 more | sexual dimorphism, ISO PMID:26180184 | treatment, ISO PMID:25442671
- Ahr (aryl-hydrocarbon receptor): treatment, ISO PMID:30127255; ISO PMID:31489946
- a (nonagouti): EXP from CTD PMID:32937126
- Cyp1a1 (cytochrome P450, family 1, subfamily a, polypeptide 1): treatment, ISO PMID:30127255; ISO PMID:31489946
- Adora1 (adenosine A1 receptor): ISO from CTD PMID:19092996
- Notch2 (notch 2): ISO from CTD PMID:32715474
- Atm (ataxia telangiectasia mutated): ISO from CTD PMID:21177254
- Egr1 (early growth response 1): ISO PMID:26180184
- Gria1 (glutamate receptor, ionotropic, AMPA1 (alpha 1)): ISO PMID:25129673
- Maoa (monoamine oxidase A): ISO from CTD PMID:22340208
- Pomc (pro-opiomelanocortin-alpha): ISO PMID:16686691 | sexual dimorphism, ISO PMID:22622000; ISO PMID:35143549
- Il6 (interleukin 6): sexual dimorphism, ISO PMID:29089335
- Crhr1 (corticotropin releasing hormone receptor 1): sexual dimorphism, ISO PMID:29990678
- Agt (angiotensinogen): treatment, ISO PMID:32604820
- Adh4 (alcohol dehydrogenase 4 (class II), pi polypeptide): ISO PMID:22781937
- Creb1 (cAMP responsive element binding protein 1): ISO PMID:33915201
- Agtr1a (angiotensin II receptor, type 1a): treatment, ISO PMID:30127255
- Pon1 (paraoxonase 1): ISO from CTD PMID:25463530
- Ngf (nerve growth factor): ISO PMID:24334784
- Nr3c2 (nuclear receptor subfamily 3, group C, member 2): ISO PMID:16925589 | sexual dimorphism, ISO PMID:23579081; ISO PMID:26180184; ISO PMID:26342748; 1 more
- Tph2 (tryptophan hydroxylase 2): ISO PMID:36495386
- Tacr3 (tachykinin receptor 3): ISO PMID:31417344
- Sigmar1 (sigma non-opioid intracellular receptor 1): ISO from CTD PMID:15451042
- Mas1 (MAS1 proto-oncogene, G protein-coupled receptor): treatment, ISO PMID:32604820
- Atp6ap2 (ATPase, H+ transporting, lysosomal accessory protein 2): treatment, ISO PMID:32604820
- Ace2 (angiotensin converting enzyme 2): treatment, ISO PMID:32604820
- Ppara (peroxisome proliferator activated receptor alpha): treatment, ISO PMID:31489946
- Ntrk2 (neurotrophic tyrosine kinase, receptor, type 2): ISO PMID:33915201; ISO PMID:34547370
- Arnt (aryl hydrocarbon receptor nuclear translocator): treatment, ISO PMID:31489946
- Myod1 (myogenic differentiation 1): ISO from CTD PMID:21258934
- Ace (angiotensin I converting enzyme): treatment, ISO PMID:30127255
- Ccn2 (cellular communication network factor 2): ISO from CTD PMID:21258935
- Nos1 (nitric oxide synthase 1, neuronal): treatment, ISO PMID:31489946
- Ank3 (ankyrin 3, epithelial): ISO PMID:31372216 | susceptibility, ISO PMID:27824361
- Per1 (period circadian clock 1): ISO PMID:16686691
- Ren1 (renin 1 structural): treatment, ISO PMID:30127255; ISO PMID:32604820
- Drd3 (dopamine receptor D3): ISO PMID:31417344
- Cyp2d22 (cytochrome P450, family 2, subfamily d, polypeptide 22): ISO from CTD PMID:15570195
- Bmp2 (bone morphogenetic protein 2): ISO from CTD PMID:29800642
- Slc6a4 (solute carrier family 6 (neurotransmitter transporter, serotonin), member 4): sexual dimorphism, ISO PMID:26180184
- Adam10 (a disintegrin and metallopeptidase domain 10): ISO from CTD PMID:32715474
- Agtr2 (angiotensin II receptor, type 2): treatment, ISO PMID:32604820
- Per3 (period circadian clock 3): ISO PMID:16686691
- Nrgn (neurogranin): ISO PMID:17579784
- Per2 (period circadian clock 2): ISO PMID:16686691
- Fosb (Fos B proto-oncogene, AP-1 transcription factor subunit): ISO from CTD PMID:26411935
- Ogg1 (8-oxoguanine DNA-glycosylase 1): ISO from CTD PMID:18768699
- Gria2 (glutamate receptor, ionotropic, AMPA2 (alpha 2)): ISO PMID:25129673; ISO PMID:26305322
- Mtr (5-methyltetrahydrofolate-homocysteine methyltransferase): sexual dimorphism, ISO PMID:26180184
- Ahrr (aryl-hydrocarbon receptor repressor): treatment, ISO PMID:30127255; ISO PMID:31489946; ISO PMID:32604820
- Mthfr (methylenetetrahydrofolate reductase): sexual dimorphism, ISO PMID:26180184
- Agtr1b (angiotensin II receptor, type 1b): EXP from CTD PMID:22728133
- Cartpt (CART prepropeptide): ISO PMID:30825582
- Fgf2 (fibroblast growth factor 2): ISO from CTD PMID:19014962
- Cyp2e1 (cytochrome P450, family 2, subfamily e, polypeptide 1): ISO PMID:22781937
- Cbs (cystathionine beta-synthase): sexual dimorphism, ISO PMID:26180184
- Lep (leptin): ISO PMID:29089335
- Nos3 (nitric oxide synthase 3, endothelial cell): treatment, ISO PMID:31489946

Disease: Prenatal Exposure Delayed Effects
The consequences of exposing the FETUS in utero to certain factors, such as NUTRITION PHYSIOLOGICAL PHENOMENA; PHYSIOLOGICAL STRESS; DRUGS; RADIATION; and other physical or chemical factors. These consequences are observed later in the offspring after BIRTH.
Identifier: DOID:9001234
Synonyms: Late Effects, Prenatal Exposure
Parent terms: is a Prenatal Injuries
